regulation of branching involved in salivary gland morphogenesis
Homo sapiens, Harmonizome dataset GO Biological Process Annotations

Any process that modulates the rate, frequency, or extent of branching morphogenesis in the salivary gland epithelium. (Gene Ontology, GO_0060693)

Link: http://amigo.geneontology.org/amigo/term/GO:0060693
Set type: biological process
Association: gene-biological process associations from curated gene annotations
Measurement: association by literature curation

Genes (11):
- BTBD7 (BTB domain containing 7)
- CDH1 (cadherin 1)
- FGF10 (fibroblast growth factor 10)
- FGF7 (fibroblast growth factor 7)
- FGFR1 (fibroblast growth factor receptor 1)
- HGF (hepatocyte growth factor)
- MET (MET proto-oncogene, receptor tyrosine kinase)
- NTN4 (netrin 4)
- PDGFA (platelet derived growth factor subunit A)
- SNAI2 (snail family transcriptional repressor 2)
- TNF (tumor necrosis factor)
